Compound: FCCP
Species: Homo sapiens
Database: Probes & Drugs

Targets (16):
- ALDH1A1 (aldehyde dehydrogenase 1 family member A1): biochemical pActivity 5.28
- ALOX15 (arachidonate 15-lipoxygenase): biochemical pActivity 4.5
- BLM (BLM RecQ like helicase): biochemical pActivity 5.15
- CYP3A4 (cytochrome P450 family 3 subfamily A member 4): biochemical pActivity 5.3
- EPAS1 (endothelial PAS domain protein 1): cellular pActivity 6.4
- FFP: biochemical pActivity 4.05
- FTL (ferritin light chain): biochemical pActivity 4.5
- HIF1A (hypoxia inducible factor 1 subunit alpha): cellular pActivity 6.4
- HSD17B10 (hydroxysteroid 17-beta dehydrogenase 10): biochemical pActivity 4.4
- KMT2A (lysine methyltransferase 2A): biochemical pActivity 5.5
- LEF: biochemical pActivity 6.3
- MAPT (microtubule associated protein tau): biochemical pActivity 5.03
- MEN1 (menin 1): biochemical pActivity 5.5
- RORC (RAR related orphan receptor C): biochemical pActivity 6.45
- TP53 (tumor protein p53): biochemical pActivity 4.8
- TSHR (thyroid stimulating hormone receptor): biochemical pActivity 6.2
